Organism: Homo sapiens
Source: Harmonizome dataset COMPARTMENTS Text-mining Protein Localization Evidence Scores 2025
Set type: cellular component
Association: protein-cellular component associations from automated text-mining of biomedical literature
Measurement: association by text-mining

Genes (377):
CLYBL, MDH2, PEX11A, PEX10, PEX5, PEX7, HADHB, PEX6, ACAA1, PEX19, PEX16, ACO2, ACOX3, PEX11G, ACOX1, ACO1, CS, PEX13, PEX11B, MOCS2, PEX3, PEX12, SLC7A3, TYSND1, PEX26,
ACAA2, HAO1, SOAT2, APEX1, PRODH, ACSL6, SOAT1, PEX14, KLK15, IDH2, LDLR, IDH1, EHHADH, ADH5, LONP2, PCDHGA5, PCDHB16, PCDHB11, SLC25A17, ABCD3, GNPDA1, PHGDH, MYB, TPI1, PPA1,
ALDH18A1, LPO, HPGDS, ECI1, RPIA, PEX5L, GRHPR, ZNF346, CHPT1, HSD17B4, GSR, CEPT1, SLC25A36, PHYH, PGLYRP2, SLPI, DBI, DNM1, ACSL1, AGXT, TXN2, PEX2, AGPS, GABARAPL2, HSPA4,
TKT, GPD1, GPX2, GOLT1B, TKTL2, GPX3, ALDH5A1, PXMP2, MIOX, GK2, GABARAPL1, SYCP2, GPX5, GK, GPX7, ZNF260, ACOT8, TKTL1, SHMT1, HSPD1, GLRX, GPX6, GPX8, AMY2B, GDPGP1,
NBR1, AHCYL2, TALDO1, UGP2, RPEL1, AMY1B, GAPDH, AMY2A, ECHS1, ALDH4A1, BNIP1, GNPAT, ECI2, PPM1H, BHMT2, PER1, HAO2, ADHFE1, GLUL, PCYT1B, DGAT1, ACSS2, LOC102724560, AKIP1, LOX,
SHMT2, FBF1, PKM, ATG7, SNRK, AHCY, AGXT2, RPE, MTERF1, PROC, ACLY, GET3, MBOAT2, IARS2, GLO1, ABHD5, PCK1, GLRX2, CALM3, SELENOI, CALML3, ZFAND6, AHCYL1, UBL4A, COQ7,
GLYCTK, ASNS, MPV17, FIS1, AASDH, H6PD, PXDNL, PXDN, TYRP1, DNM1L, LDHAL6A, VARS2, MPC1, SERPINA3, TGFBI, LDHAL6B, CALML6, SEC62, CALML4, CALML5, AZIN2, UBAC2, IARS1, UBE2D1, AADAT,
HBS1L, PGP, SEC61A1, XDH, UBE2D2, COPE, TARS3, DECR2, RPP25L, AOC3, SRP54, SFRP4, MAT1A, TARS2, PGM3, VARS1, ADH7, MGLL, ADH1C, MLST8, WIPI1, HPR, SLC7A4, HAAO, ENO1,
TARS1, LDHC, CBY2, FAR1, BSCL2, ALDH3A2, MAD2L2, OGDH, PFKL, FDPS, GALE, LDHA, TKFC, PGK2, PCK2, HARS1, EEF1B2, RTN1, HSPE1, IREB2, GGPS1, NSF, ZNF160, PRDX5, HTRA1,
PGK1, HADHA, ATG12, USP9X, PITRM1, ZNF212, NDN, OLR1, NOP53, SLCO6A1, EBF1, DAO, PCNX4, DLL3, ACSS1, SDHA, DTD1, HSP90AB1, FBP1, PSAT1, TPSD1, USP2, GPD2, HSP90AA1, ACADS,
ATG5, HMSD, MUSK, DLAT, TOMM22, LONP1, DNAH8, ATP4A, ATP12A, MAP1LC3A, HAGH, RTN2, CHKA, LIPG, GPT, BCKDHA, PNPLA2, CALR, UBQLN2, RBFOX2, GCSH, ANXA8L1, CYB5R5, CYB5B, GMDS,
KRTAP11-1, PTGR2, EIF5A2, ECH1, SDHB, ADH6, CYB5A, DYNC1I2, GFY, ATF7, FDXR, FRRS1, SCD, NHS, NUDT19, DUOX1, UBE2K, KCNK3, PCYT1A, VDAC2, NISCH, ADCY10, TAOK2, TPTE2, MRRF,
COQ6, RPL38, DUOX2, DGAT2, GAS1, ABI3, RBFOX1, ACSL5, RAP2A, VCP, UBQLN1, ADGRL1, ABCD1, HSPA1B, YME1L1, SEC63, AURKAIP1, BFSP2, RPL12, CES1, GLDC, TBL1X, EIF5AL1, OPRPN, FAF2,
PFKM, NUDT7, HTRA4, PCDHGB7, UTP15, ARF1, SQLE, PAQR7, PNPLA5, VPS29, DNAJC19, MVD, CRAT, PET100, PSMC3IP, EPHX2, ZKSCAN7, PSPH, FA2H, ARL14, SDSL, DDA1, PPP6R2, COPS2, ENO4,
MAVS, P4HB, TMBIM1, HMGCR, IDI2, ST8SIA4, MAPK4, TMT1B, HOGA1, LGALS1, CYP1A2, UXS1, PPP3R1, MYC, ULK1, ACSL4, PYCR3, TIMM50, HSPA8, AIFM3, DDC, GCFC2, ABCA9, UBAP2, GFPT2,
RTN3, ACSF3

Gene list: Glyoxysome
A specialized form of peroxisome that contains the enzymes of the glyoxylate pathway. The glyoxysome is found in some plant cells, notably the cells of germinating seeds. (Gene Ontology, GO_0009514)
Link: http://amigo.geneontology.org/amigo/term/GO:0009514
